Organism: Homo sapiens
Source: miEAA, NPInter mature

microRNAs (14):
hsa-miR-133b, hsa-miR-296-3p, hsa-miR-3064-3p, hsa-miR-339-5p, hsa-miR-6504-3p, hsa-miR-424-5p, hsa-miR-200b-5p, hsa-miR-429, hsa-miR-342-3p, hsa-miR-340-5p, hsa-miR-200c-3p, hsa-miR-1249-3p, hsa-miR-149-3p, hsa-miR-27b-3p

microRNA set: NONHSAG009102
